# NPAS3 (neuronal PAS domain protein 3)

Organism: Homo sapiens
Source: ChEA3 tissue library, endocrine glands
Content: genes co-expressed with the factor in samples of this tissue

Co-expressed genes (300):
RP11-382D8.5, RP11-280O24.3, KLRG1, TACR2, VMAC, COMMD3, ZNF660, ZNF425, RP11-560G2.2, GPR12, TBPL2, CTC-512J14.7, RP11-69M1.3, DCAKD, DCC, UTS2B, CA14, ADGRG4, CYP4F22, MSANTD1, FAM174C, RP11-606M12.1, CTD-2301A4.1, RP11-522B15.6, B9D1,
KCNC2, DHRS7B, CHRM2, ZNF584, GGTA1P, MYB, CACNA1G, RP11-254B13.4, SRRD, MTCO1P14, ZNF321P, C4BPA, GCC1, HNRNPA1P40, SCML4, NDUFA8, RP11-745A24.2, ZDHHC12, GRIA3, ZNF492, NUCLEOLINP1, RP11-209A2.1, RIC3, ZNF18, PIGW,
GOLGA6L22, MRPL24, ALDH8A1, MTX1, CHL1, SEC14L3, MYT1L, ZNF90P1, ICA1L, GADD45G, CTD-2062F14.2, RNASEH2C, DUXAP7, RP11-503N18.5, GMEB1, SLC38A9, ZNF780A, WASH2P, MRPL14, TBC1D27P, GFRAL, MRPS9, TNIP3, CD2BP2, WASL,
ELOCP33, WDR89, CCDC157, CXorf38, PPP1R14A, SAMD15, TFIP11, DNASE1L3, LYSET, TUBBP1, CTD-2184D3.1, CD180, OSBPL6, PITPNA, RP11-475C16.1, C4BPB, PHKG2, SYT9, OAS1, SARDH, OSTC, SLC30A10, CACNA1F, TLR6, MICOS13,
DGUOK, DAMA-236L13.20, DPY19L2P2, TP53I13, ENTREP3, MRE11, GADL1, RP11-404O13.4, CHEK2, CACNB4, TMPRSS3, RPL29P19, ACTG1P17, FAM216A, TRPM8, NDUFAF3, HFE, TNFRSF17, DHX29, ZNF404, P4HA3, KIAA2012, CFAP91, USP38, RP11-386I23.1,
SYT17, FZD3, MYOZ3, SLC61A1, CTD-2545G14.7, HSD17B2, AURKAIP1, SYTL4, COL21A1, FLAD1, RTL8C, ATP1B4, DECR2, SPRYD7, HSD3B7, POU5F1, RP11-353H3.1, NFKB1, ZNF215, RP3-370M22.8, KLF4, SCHIP1, IAPP, CCDC167, DADB-127H9.10,
ZNF396, NDN, SLC23A3, DNAJC24, IL1RAP, TMEM67, TMEM115, CSNK2B, ZNF493, SMC5, RP11-124D2.7, HMGB1P39, HYLS1, HDHD5, MOV10L1, SELENOH, B3GNT4, AC073065.3, EFCAB12, COMMD3-BMI1, HDAC4, MIS12, TRIM34, RIMKLA, SRD5A1,
RP11-15G8.1, TMEM156, SSR2, BGN, STAC2, RRN3P1, POLN, RAB11A, ARMH4, PAG1, ANKRD62, ZNF519, USP6, PSMA1, NSUN5P2, RPSAP75, FABP2, RP11-270M14.1, ZBED5, PRR19, EPHA10, FAM180A, NUDT6, GABRA2, OPRK1,
CORO7, PLEKHG2, DLEU1, ZNF684, RP11-848P1.9, METTL8, KCTD18, SLC60A1, RNF125, RDH16, SF3B6, AIG1, RP11-10O17.1, ACSS2, RP11-425L10.1, CNPY4, ASB18, WDR73, ARSB, RP11-134G8.6, RALBP1, TXN2, TEDDM1, GPALPP1, CFAP97D1,
NTRK3, NGEF, BCL2L15, ZNF284, TVP23C, AC006386.1, AC012005.1, ABHD14A, POLR2D, RP11-484L7.1, SCAND2P, GSDMB, TMIGD2, RPL23AP82, DLX6, TMA7, NAALADL2, ABI2, MROH7, SIGLEC11, ZNF169, FAM204A, RFX2, NOS1, ZNF707,
CA5A, CEP43, LYRM7, ZNF385C, DHODH, L1TD1, PLXDC1, NOTCH4, KRT18P59, NWD1, STAT1, STAG1, CARNMT1, SLC25A45, NALF1, ADD2, RP11-465B22.3, PBLD, SAMD12, RP5-994D16.11, SPIDR, ANAPC16, GID4, FDPSP8, TMEM154,
CCDC117, GPRIN3, ZNF774, MTRNR2L7, STON1, THUMPD1, WDR54, SH2D3A, GXYLT2, SYDE2, ERI3, PLA2G12A, ARHGAP17, KYNU, EIF4E2, NUAK2, ZNF7, RPSAP15, C6orf132, FAM220A, CCDC51, PER2, TIMM21, MTCO2P12, PARP6
